Organism: Homo sapiens
Source: Harmonizome dataset NURSA Protein-Protein Interactions
Set type: interacting protein
Association: protein-protein associations by co-occurrence of proteins in complexes recovered using IP-MS
Measurement: protein complex by immuno-precipitation followed by mass spectrometry

Genes (1):
- LTF (lactotransferrin)

Gene list: DMBT1
deleted in malignant brain tumors 1. Loss of sequences from human chromosome 10q has been associated with the progression of human cancers. The gene DMBT1 was originally isolated based on its deletion in a medulloblastoma cell line. DMBT1 is expressed with transcripts of 6.0, 7.5, and 8.0 kb in fetal lung and with one transcript of 8.0 kb in adult lung, although the 7.5 kb transcript has not been characterized. The DMBT1 protein is a glycoprotein containing multiple scavenger receptor cysteine-rich (SRCR) domains separated by SRCR-interspersed domains (SID). Transcript variant 2 (8.0 kb) has been shown to bind surfactant protein D independently of carbohydrate recognition. This indicates that DMBT1 may not be a classical tumor suppressor gene, but rather play a role in the interaction of tumor cells and the immune system. [provided by RefSeq, Nov 2014] (NCBI Entrez Gene Database, 1755)
Link: http://www.ncbi.nlm.nih.gov/gene/1755
